Set: PMC6021240-oncotarget-09-27605-s009.xlsx-Sheet1-CHUK CHUK
Species: Homo sapiens
Database: Enrichr library Rummagene kinases
Study: PMC6021240
Set type: gene sets mined from supplementary tables of open-access papers
Resource: https://rummagene.com/

Genes (33):
IL1A, KCNIP3, TFAM, DST, MYL7, PAX4, PC, LARGE1, FGL2, SERPINE1, FEZ1, PHGDH, PMP22, NDUFAB1, IL4I1, MAPK14, FBXO4, MAPK8IP2, FOXN3, CMPK2, STAT4, SLC30A3, PPP1R3C, GPR65, PSMB10,
CSE1L, EPHX1, ECI1, PSEN1, PRKCG, NRAS, PDE4B, NOP2
